# shd

Organism: Homo sapiens
Source: Harmonizome dataset GeneRIF Biological Term Annotations
Set type: biological term
Association: gene-biological term associations from literature-supported statements describing functions of genes
Measurement: association by literature curation

Src homology 2 domain containing transforming protein D.  (NCBI Entrez Gene Database, 56961)

Genes (8):
MLPH, SYTL2, SYTL1, SYTL5, EXPH5, SYTL4, SYTL3, MYRIP
